Phenotype: Strabismus
Organism: Homo sapiens
Source: Human Phenotype Ontology gene annotations (part 3 of 4)
A misalignment of the eyes so that the visual axes deviate from bifoveal fixation. The classification of strabismus may be based on a number of features including the relative position of the eyes, whether the deviation is latent or manifest, intermittent or constant, concomitant or otherwise and according to the age of onset and the relevance of any associated refractive error.
Identifier: HP:0000486
Synonyms: Cross-eyed; Squint; Squint eyes
Parent terms: is a Abnormal conjugate eye movement
Child terms with annotated genes: Monocular strabismus (1); Esodeviation (254); Exodeviation (154); Incomitant strabismus (29); Hyperdeviation (4); Hypodeviation (3); Heterophoria (13); Heterotropia (304)

Genes with this phenotype in their diseases, continued:
- MFRP: Isolated complete colobomatous microphthalmia (ORPHA:35612, very frequent)
- MID1: Opitz GBBB syndrome (ORPHA:2745, very rare)
- MID2: intellectual developmental disorder, X-linked 101 (OMIM:300928, 4/6)
- MKKS: Bardet-Biedl syndrome (ORPHA:110, occasional)
- MKRN3: Prader-Willi syndrome (OMIM:176270)
- MKRN3-AS1: Prader-Willi syndrome (OMIM:176270)
- MKS1: Joubert syndrome with ocular anomaly (ORPHA:220493, occasional); Bardet-Biedl syndrome (ORPHA:110, occasional); Isolated Joubert syndrome (ORPHA:475, occasional); 1 more
- MLXIPL: Williams-Beuren syndrome (OMIM:194050, frequent)
- MMP23B: 1p36 deletion syndrome (ORPHA:1606, frequent)
- MN1: CEBALID syndrome (OMIM:618774)
- MPDU1 (mannose-P-dolichol utilization defect 1): MPDU1-congenital disorder of glycosylation (OMIM:609180)
- MPDZ: hydrocephalus, nonsyndromic, autosomal recessive 2 (OMIM:615219)
- MPLKIP: Trichothiodystrophy (ORPHA:33364, occasional)
- MRAS: Noonan syndrome (ORPHA:648, frequent)
- MRPL39: combined oxidative phosphorylation deficiency 59 (OMIM:620646, 1/3)
- MRPS34: combined oxidative phosphorylation deficiency 32 (OMIM:617664, 2/6)
- MSL2: Karayol-Borroto-Haghshenas neurodevelopmental syndrome (OMIM:620985, 4/23)
- MT-ATP6: Isolated ATP synthase deficiency (ORPHA:254913, occasional)
- MT-ATP8: Isolated ATP synthase deficiency (ORPHA:254913, occasional)
- MT-ND1: Isolated complex I deficiency (ORPHA:2609, very frequent)
- MT-ND2: Isolated complex I deficiency (ORPHA:2609, very frequent)
- MT-ND3: Isolated complex I deficiency (ORPHA:2609, very frequent)
- MTFMT: combined oxidative phosphorylation defect type 15 (OMIM:614947, 1/3)
- MTOR: Macrocephaly-intellectual disability-neurodevelopmental disorder-small thorax syndrome (ORPHA:457485, occasional); macrocephaly-intellectual disability-neurodevelopmental disorder-small thorax syndrome (OMIM:616638)
- MTRFR: hereditary spastic paraplegia 55 (OMIM:615035); Autosomal recessive spastic paraplegia type 55 (ORPHA:320375, occasional); combined oxidative phosphorylation defect type 7 (OMIM:613559, 2/3)
- MUSK: congenital myasthenic syndrome 4C (OMIM:608931)
- MYH3: Autosomal recessive multiple pterygium syndrome (ORPHA:2990, occasional); Freeman-Sheldon syndrome (OMIM:193700, 12/27); Freeman-Sheldon syndrome (ORPHA:2053, frequent)
- MYO1H: central hypoventilation syndrome, congenital, 2, and autonomic dysfunction (OMIM:619482, 1/3)
- MYO5A: Neuroectodermal melanolysosomal disease (ORPHA:33445, occasional)
- MYT1L: intellectual developmental disorder, autosomal dominant 39 (OMIM:616521, 1/1); MYT1L-related developmental delay-intellectual disability-obesity syndrome (ORPHA:647799, occasional)
- NAA60: basal ganglia calcification, idiopathic, 9, autosomal recessive (OMIM:620786, 1/10)
- NAGA: alpha-N-acetylgalactosaminidase deficiency type 1 (OMIM:609241); Alpha-N-acetylgalactosaminidase deficiency type 3 (ORPHA:79281, very frequent); Alpha-N-acetylgalactosaminidase deficiency type 1 (ORPHA:79279, frequent)
- NALCN: hypotonia, infantile, with psychomotor retardation and characteristic facies 1 (OMIM:615419, 2/2); congenital contractures of the limbs and face, hypotonia, and developmental delay (OMIM:616266, 7/13); Freeman-Sheldon syndrome (ORPHA:2053, frequent); 1 more
- NANS (N-acetylneuraminate synthase): spondyloepimetaphyseal dysplasia, Genevieve type (OMIM:610442, occasional)
- NAV3 (neuron navigator 3): neurodevelopmental disorder with poor or absent speech, dysmorphic facies, and behavioral abnormalities (OMIM:621182, 2/9)
- NAXE: NAD(P)HX epimerase deficiency (ORPHA:555407, occasional); encephalopathy, progressive, early-onset, with brain edema and/or leukoencephalopathy, 1 (OMIM:617186, 1/6)
- NBAS: short stature-optic atrophy-Pelger-Huët anomaly syndrome (OMIM:614800, 9/34)
- NCAPG2 (non-SMC condensin II complex subunit G2): Khan-Khan-Katsanis syndrome (OMIM:618460, 1/2)
- NCF1: Williams syndrome (ORPHA:904, frequent)
- NDN: Prader-Willi syndrome due to maternal uniparental disomy of chromosome 15 (ORPHA:98754, frequent); Prader-Willi syndrome due to paternal deletion of 15q11q13 type 2 (ORPHA:177904, frequent); Prader-Willi syndrome due to paternal deletion of 15q11q13 type 1 (ORPHA:177901, frequent)
- NDP: Persistent hyperplastic primary vitreous (ORPHA:91495, occasional); Coats disease (ORPHA:190, very frequent); Retinopathy of prematurity (ORPHA:90050, occasional)
- NDST1: intellectual developmental disorder, autosomal recessive 46 (OMIM:616116, 2/8)
- NDUFA1: Isolated complex I deficiency (ORPHA:2609, very frequent)
- NDUFA11: Isolated complex I deficiency (ORPHA:2609, very frequent)
- NDUFA6: Isolated complex I deficiency (ORPHA:2609, very frequent)
- NDUFA9: Isolated complex I deficiency (ORPHA:2609, very frequent)
- NDUFAF1: Isolated complex I deficiency (ORPHA:2609, very frequent)
- NDUFAF2: Isolated complex I deficiency (ORPHA:2609, very frequent)
- NDUFAF3: Isolated complex I deficiency (ORPHA:2609, very frequent)
- NDUFAF4: Isolated complex I deficiency (ORPHA:2609, very frequent)
- NDUFAF5: Isolated complex I deficiency (ORPHA:2609, very frequent)
- NDUFAF8 (NADH:ubiquinone oxidoreductase complex assembly factor 8): Isolated complex I deficiency (ORPHA:2609, very frequent)
- NDUFB10: Isolated complex I deficiency (ORPHA:2609, very frequent)
- NDUFB11: linear skin defects with multiple congenital anomalies 3 (OMIM:300952, 1/2); Isolated complex I deficiency (ORPHA:2609, very frequent)
- NDUFB3: Isolated complex I deficiency (ORPHA:2609, very frequent)
- NDUFB9: Isolated complex I deficiency (ORPHA:2609, very frequent)
- NDUFS1: Isolated complex I deficiency (ORPHA:2609, very frequent); mitochondrial complex I deficiency, nuclear type 5 (OMIM:618226, 2/3)
- NDUFS2: Isolated complex I deficiency (ORPHA:2609, very frequent)
- NDUFS3: Isolated complex I deficiency (ORPHA:2609, very frequent)
- NDUFS4: mitochondrial complex I deficiency, nuclear type 1 (OMIM:252010); Isolated complex I deficiency (ORPHA:2609, very frequent)
- NDUFS6: Isolated complex I deficiency (ORPHA:2609, very frequent)
- NDUFS7: Isolated complex I deficiency (ORPHA:2609, very frequent)
- NDUFS8 (NADH:ubiquinone oxidoreductase core subunit S8): Isolated complex I deficiency (ORPHA:2609, very frequent)
- NDUFV1: Isolated complex I deficiency (ORPHA:2609, very frequent); mitochondrial complex I deficiency, nuclear type 4 (OMIM:618225, 2/3)
- NDUFV2: Isolated complex I deficiency (ORPHA:2609, very frequent)
- NELFA: Wolf-Hirschhorn syndrome (ORPHA:280, occasional)
- NEU1: Congenital sialidosis type 2 (ORPHA:93400, occasional); Juvenile sialidosis type 2 (ORPHA:93399, occasional)
- NEUROD2: Early infantile developmental and epileptic encephalopathy (ORPHA:1934, very rare)
- NEXMIF: X-linked intellectual disability, Cantagrel type (OMIM:300912, 7/7)
- NF1: 17q11 microdeletion syndrome (ORPHA:97685, occasional)
- NFIX: Malan overgrowth syndrome (OMIM:614753, 3/5); Malan overgrowth syndrome (ORPHA:420179, frequent)
- NFU1: hereditary spastic paraplegia 93 (OMIM:620938, 2/8)
- NGLY1: congenital disorder of deglycosylation 1 (OMIM:615273, 5/10)
- NHEJ1: Microphthalmia/Coloboma 13 (OMIM:620968, 1/1)
- NHS (NHS actin remodeling regulator): Nance-Horan syndrome (ORPHA:627, frequent)
- NIPBL: Cornelia de Lange syndrome 1 (OMIM:122470); Cornelia de Lange syndrome (ORPHA:199, occasional)
- NKX6-2: NKX6-2-related autosomal recessive hypomyelinating leukodystrophy (ORPHA:527497, occasional)
- NODAL: Microform holoprosencephaly (ORPHA:280200, occasional)
- NOG: Proximal symphalangism (ORPHA:3250, occasional); multiple synostoses syndrome 1 (OMIM:186500, 1/5)
- NONO: intellectual developmental disorder, X-linked, syndromic 34 (OMIM:300967, 2/3); Macrocephaly-intellectual disability-left ventricular non compaction syndrome (ORPHA:466791, frequent)
- NOTCH1: Adams-Oliver syndrome (ORPHA:974, frequent)
- NOTCH3: autosomal recessive cerebral arteriopathy with subcortical infarcts and leukoencephalopathy 1 (OMIM:621295, 3/13)
- NPAP1: Prader-Willi syndrome (OMIM:176270)
- NPHP1: Joubert syndrome with renal defect (ORPHA:220497, occasional); Bardet-Biedl syndrome (ORPHA:110, occasional)
- NR2F1: Optic atrophy-intellectual disability syndrome (ORPHA:401777, occasional); Bosch-Boonstra-Schaaf optic atrophy syndrome (OMIM:615722, 6/6)
- NR6A1: oculovertebral syndrome (OMIM:621277, 1/1)
- NRAS: Noonan syndrome 6 (OMIM:613224, 2/12); Noonan syndrome (ORPHA:648, frequent)
- NRCAM: neurodevelopmental disorder with neuromuscular and skeletal abnormalities (OMIM:619833, 2/8)
- NRXN1: Pitt-Hopkins-like syndrome 2 (OMIM:614325)
- NSD1: Sotos syndrome (ORPHA:821, very rare); Sotos syndrome (OMIM:117550, 5/9)
- NSD2: Wolf-Hirschhorn syndrome (OMIM:194190, frequent); Wolf-Hirschhorn syndrome (ORPHA:280, occasional)
- NSDHL: CK syndrome (ORPHA:251383, very frequent); CK syndrome (OMIM:300831)
- NSUN2: intellectual developmental disorder, autosomal recessive 5 (OMIM:611091, 5/8)
- NT5C2: hereditary spastic paraplegia 45 (OMIM:613162, 1/10)
- NUBPL (NUBP iron-sulfur cluster assembly factor, mitochondrial): Isolated complex I deficiency (ORPHA:2609, very frequent); mitochondrial complex I deficiency, nuclear type 21 (OMIM:618242, 1/1)
- NUP133: Galloway-Mowat syndrome 8 (OMIM:618349, 4/4)
- NXN (nucleoredoxin): Autosomal recessive Robinow syndrome (ORPHA:1507, occasional)
- OCA2: Angelman syndrome due to maternal 15q11q13 deletion (ORPHA:98794, frequent); Prader-Willi syndrome due to maternal uniparental disomy of chromosome 15 (ORPHA:98754, frequent); Prader-Willi syndrome due to paternal deletion of 15q11q13 type 2 (ORPHA:177904, frequent); 2 more
- OCRL: Oculocerebrorenal syndrome of Lowe (ORPHA:534, occasional)
- OFD1: Isolated Joubert syndrome (ORPHA:475, occasional)
- OPA1: autosomal dominant optic atrophy, classic form (OMIM:165500, 10%); optic atrophy with or without deafness, ophthalmoplegia, myopathy, ataxia, and neuropathy (OMIM:125250)
- OPHN1: X-linked intellectual disability-cerebellar hypoplasia syndrome (ORPHA:137831, frequent); intellectual developmental disorder, X-linked, syndromic, Billuart type (OMIM:300486)
- OPLAH: 5-oxoprolinase deficiency (ORPHA:33572, occasional)
- ORC1: Meier-Gorlin syndrome 1 (OMIM:224690)
- OSGEP (O-sialoglycoprotein endopeptidase): Galloway-Mowat syndrome 3 (OMIM:617729)
- OTUD5: multiple congenital anomalies-neurodevelopmental syndrome, X-linked (OMIM:301056, 1/10)
- OTX2: Isolated complete colobomatous microphthalmia (ORPHA:35612, very frequent); Septo-optic dysplasia spectrum (ORPHA:3157, frequent)
- P4HTM: HIDEA syndrome (ORPHA:436141, obligate)
- PACS1: Schuurs-Hoeijmakers syndrome (OMIM:615009)
- PACS2: developmental and epileptic encephalopathy, 66 (OMIM:618067, 3/14)
- PAH: Maternal phenylketonuria syndrome (ORPHA:2209, very rare)
- PAK2: Knobloch syndrome (ORPHA:1571, occasional)
- PALB2: Fanconi anemia (ORPHA:84, occasional)
- PAN2: developmental delay with variable cardiac and renal congenital anomalies and dysmorphic facies (OMIM:621384, 2/4)
- PAX2: Renal coloboma syndrome (ORPHA:1475, occasional); renal coloboma syndrome (OMIM:120330, 1/4)
- PAX3: Waardenburg syndrome type 1 (ORPHA:894, occasional)
- PAX6: aniridia 1 (OMIM:106210, 4/10); Morning glory disc anomaly (ORPHA:35737, very frequent); Peters anomaly (ORPHA:708, very rare); 3 more
- PBX1: congenital anomalies of kidney and urinary tract syndrome with or without hearing loss, abnormal ears, or developmental delay (OMIM:617641)
- PCDHGC4: neurodevelopmental disorder with poor growth and skeletal anomalies (OMIM:619880, 1/19)
- PCYT1A: spondylometaphyseal dysplasia-cone-rod dystrophy syndrome (OMIM:608940, 2/4); Spondylometaphyseal dysplasia-cone-rod dystrophy syndrome (ORPHA:85167, occasional)
- PDCD6IP: microcephaly 29, primary, autosomal recessive (OMIM:620047, 2/2)
- PDE6D: Isolated Joubert syndrome (ORPHA:475, occasional)
- PDPN: 1p36 deletion syndrome (ORPHA:1606, frequent)
- PEX1: Neonatal adrenoleukodystrophy (ORPHA:44, very frequent)
- PEX10: Neonatal adrenoleukodystrophy (ORPHA:44, very frequent)
- PEX11B: Neonatal adrenoleukodystrophy (ORPHA:44, very frequent); peroxisome biogenesis disorder 14B (OMIM:614920, 1/1)
- PEX12: Neonatal adrenoleukodystrophy (ORPHA:44, very frequent)
- PEX13: Neonatal adrenoleukodystrophy (ORPHA:44, very frequent)
- PEX14: Neonatal adrenoleukodystrophy (ORPHA:44, very frequent)
- PEX16: Neonatal adrenoleukodystrophy (ORPHA:44, very frequent)
- PEX19: Neonatal adrenoleukodystrophy (ORPHA:44, very frequent)
- PEX2: Neonatal adrenoleukodystrophy (ORPHA:44, very frequent)
- PEX26: Neonatal adrenoleukodystrophy (ORPHA:44, very frequent)
- PEX3: Neonatal adrenoleukodystrophy (ORPHA:44, very frequent)
- PEX5: Neonatal adrenoleukodystrophy (ORPHA:44, very frequent)
- PEX6: Neonatal adrenoleukodystrophy (ORPHA:44, very frequent)
- PGAP2: hyperphosphatasia with impaired intellectual development syndrome 3 (OMIM:614207, 2/3)
- PHF21A: Potocki-Shaffer syndrome (ORPHA:52022, frequent)
- PHIP: PHIP-related behavioral problems-intellectual disability-obesity-dysmorphic features syndrome (ORPHA:589905, occasional); PHIP-related behavioral problems-intellectual disability-obesity-dysmorphic features syndrome (OMIM:617991, 2/3)
- PHOX2A: Congenital fibrosis of extraocular muscles (ORPHA:45358, very frequent)
- PHOX2B: Haddad syndrome (ORPHA:99803, very frequent)
- PIBF1: Isolated Joubert syndrome (ORPHA:475, occasional)
- PIEZO2: arthrogryposis- oculomotor limitation-electroretinal anomalies syndrome (OMIM:108145); Marden-Walker syndrome (OMIM:248700)
- PIGG: Wolf-Hirschhorn syndrome (ORPHA:280, occasional)
- PIGL: CHIME syndrome (ORPHA:3474, very frequent); CHIME syndrome (OMIM:280000, 1/2)
- PIGN: Multiple congenital anomalies-hypotonia-seizures syndrome (ORPHA:280633, frequent)
- PIGP: Early infantile developmental and epileptic encephalopathy (ORPHA:1934, very rare)
- PIGQ: Early infantile developmental and epileptic encephalopathy (ORPHA:1934, very rare)
- PIGT: multiple congenital anomalies-hypotonia-seizures syndrome 3 (OMIM:615398, 4/4); Intellectual disability-seizures-hypophosphatasia-ophthalmic-skeletal anomalies syndrome (ORPHA:369837, very frequent)
- PIGU: glycosylphosphatidylinositol biosynthesis defect 21 (OMIM:618590, 5/5)
- PIK3R5: Spinocerebellar ataxia with axonal neuropathy type 2 (ORPHA:64753, occasional)
- PITX2 (paired like homeodomain 2): Axenfeld-Rieger syndrome type 1 (OMIM:180500); Peters anomaly (ORPHA:708, very rare)
- PLA2G6: PLA2G6-related neurodegeneration, infantile-onset (ORPHA:35069, occasional)
- PLK4: Autosomal recessive chorioretinopathy-microcephaly syndrome (ORPHA:2518, frequent)
- PLOD1: Kyphoscoliotic Ehlers-Danlos syndrome due to lysyl hydroxylase 1 deficiency (ORPHA:1900, very rare)
- PLXNA1 (plexin A1): Dworschak-Punetha neurodevelopmental syndrome (OMIM:619955, 1/7)
- PLXND1: Moebius syndrome (ORPHA:570, very frequent)
- PMM2: PMM2-CDG (ORPHA:79318, very frequent)
- PNKP: Early infantile developmental and epileptic encephalopathy (ORPHA:1934, very rare)
- PNPLA6: Laurence-Moon syndrome (ORPHA:2377, occasional)
- PNPT1: spinocerebellar ataxia type 25 (OMIM:608703); Spinocerebellar ataxia type 25 (ORPHA:101111, frequent)
- POGZ: intellectual disability-microcephaly-strabismus-behavioral abnormalities syndrome (OMIM:616364, 19/51); White-Sutton syndrome (ORPHA:468678, occasional)
- POLR1A: leukodystrophy, hypomyelinating, 27 (OMIM:620675, 1/4)
- POLR1B: Treacher-Collins syndrome (ORPHA:861, frequent)
- POLR1C: Treacher-Collins syndrome (ORPHA:861, frequent)
- POLR1D (RNA polymerase I and III subunit D): Treacher-Collins syndrome (ORPHA:861, frequent)
- POLR2A: neurodevelopmental disorder with hypotonia and variable intellectual and behavioral abnormalities (OMIM:618603, 11/15)
- POLRMT (RNA polymerase mitochondrial): combined oxidative phosphorylation deficiency 55 (OMIM:619743, 2/8)
- POMGNT1: Muscle-eye-brain disease (ORPHA:588, very frequent); Congenital muscular dystrophy with cerebellar involvement (ORPHA:370959, occasional); muscular dystrophy-dystroglycanopathy (congenital with brain and eye anomalies), type A3 (OMIM:253280); 1 more
- POMK: Congenital muscular dystrophy with cerebellar involvement (ORPHA:370959, occasional)
- POMT1: Muscle-eye-brain disease (ORPHA:588, very frequent); Congenital muscular dystrophy with intellectual disability (ORPHA:370968, occasional); Congenital muscular dystrophy with cerebellar involvement (ORPHA:370959, occasional)
- POMT2: Muscle-eye-brain disease (ORPHA:588, very frequent); Congenital muscular dystrophy with intellectual disability (ORPHA:370968, occasional); Congenital muscular dystrophy with cerebellar involvement (ORPHA:370959, occasional); 1 more
- PORCN: Focal dermal hypoplasia (ORPHA:2092, occasional); focal dermal hypoplasia (OMIM:305600)
- POU3F4 (POU class 3 homeobox 4): Xq21 microdeletion syndrome (ORPHA:1435, occasional)
- POU4F1: Non-progressive cerebellar ataxia with intellectual disability (ORPHA:314647, frequent)
- PPFIA3: PPFIA3-related neurodevelopmental disorder (OMIM:621122, 2/2)
- PPM1D (protein phosphatase, Mg2+/Mn2+ dependent 1D): intellectual developmental disorder with gastrointestinal difficulties and high pain threshold (OMIM:617450, 7/14)
- PPP1R12A: genitourinary and/or brain malformation syndrome (OMIM:618820, 2/12)
- PPP2R5C: Houge-Janssens syndrome 4 (OMIM:621185, 3/25)
- PPP2R5D: Houge-Janssens syndrome 1 (OMIM:616355, 2/15); Houge-Janssens syndrome type 1 (ORPHA:457279, occasional)
- PQBP1: X-linked intellectual disability, Sutherland-Haan type (ORPHA:93950, occasional); X-linked intellectual disability, Porteous type (ORPHA:93945, frequent); Renpenning syndrome (OMIM:309500, 3/11)
- PRDM13: cerebellar dysfunction, impaired intellectual development, and hypogonadotropic hypogonadism (OMIM:619761, 1/3)
- PRDM16: 1p36 deletion syndrome (ORPHA:1606, frequent)
- PRKACA: Ellis-Van Creveld syndrome (ORPHA:289, frequent)
- PRKACB: Ellis-Van Creveld syndrome (ORPHA:289, frequent)
- PRKAR1A: Acrodysostosis 1 with or without hormone resistance (OMIM:101800)
- PRKCZ: 1p36 deletion syndrome (ORPHA:1606, frequent)
- PRMT7: Short stature-brachydactyly-obesity-global developmental delay syndrome (ORPHA:464288, frequent); short stature-brachydactyly-obesity-global developmental delay syndrome (OMIM:617157, 3/6)
- PROKR2: Septo-optic dysplasia spectrum (ORPHA:3157, frequent)
- PRPS1: phosphoribosylpyrophosphate synthetase superactivity (OMIM:300661, 1/1)
- PRSS12: intellectual developmental disorder, autosomal recessive 1 (OMIM:249500)
- PRSS56: Isolated complete colobomatous microphthalmia (ORPHA:35612, very frequent)
- PSMC3: deafness, cataract, impaired intellectual development, and polyneuropathy (OMIM:619354, 2/3)
- PSMD12: Stankiewicz-Isidor syndrome (OMIM:617516, 2/4)
- PTBP1: STAD syndrome (OMIM:621495, 1/25)
- PTCH1: Gorlin syndrome (ORPHA:377, occasional); basal cell nevus syndrome 1 (OMIM:109400); Microform holoprosencephaly (ORPHA:280200, occasional); 1 more
- PTCH2: Gorlin syndrome (ORPHA:377, occasional)
- PTPN11: Noonan syndrome (ORPHA:648, frequent); LEOPARD syndrome 1 (OMIM:151100)
- PUF60: Intellectual disability-cardiac anomalies-short stature-joint laxity syndrome (ORPHA:508498, occasional); 8q24.3 microdeletion syndrome (ORPHA:508488, occasional)
- PURA: PURA-related severe neonatal hypotonia-seizures-encephalopathy syndrome due to a point mutation (OMIM:616158, 3/11)
- PUS3: severe growth deficiency-strabismus-extensive dermal melanocytosis-intellectual disability syndrome (OMIM:617051, 3/3); Severe growth deficiency-strabismus-extensive dermal melanocytosis-intellectual disability syndrome (ORPHA:488627, occasional)
- PWAR1: Prader-Willi syndrome (OMIM:176270)
- PWRN1: Prader-Willi syndrome (OMIM:176270)
- RAB11B: neurodevelopmental disorder with ataxic gait, absent speech, and decreased cortical white matter (OMIM:617807, 2/4)
- RAB23: Carpenter syndrome (ORPHA:65759, frequent)
- RAB39B: Early-onset parkinsonism-intellectual disability syndrome (ORPHA:2379, frequent)
- RAB3GAP2: Martsolf syndrome 1 (OMIM:212720, 1/2)
- RAD21: Cornelia de Lange syndrome (ORPHA:199, occasional)
- RAD51: Fanconi anemia (ORPHA:84, occasional)
- RAD51C: Fanconi anemia (ORPHA:84, occasional)
- RAF1 (Raf-1 proto-oncogene, serine/threonine kinase): Noonan syndrome (ORPHA:648, frequent)
- RAI1: PMP22-RAI1 contiguous gene duplication syndrome (ORPHA:477817, occasional); Smith-Magenis syndrome (ORPHA:819, frequent); Smith-Magenis syndrome (OMIM:182290, 2/2)
- RASA2: Noonan syndrome (ORPHA:648, frequent)
- RAX: Isolated complete colobomatous microphthalmia (ORPHA:35612, very frequent)
- RBL2: Brunet-Wagner neurodevelopmental syndrome (OMIM:619690, 1/2)
- RBM8A: thrombocytopenia-absent radius syndrome (OMIM:274000, occasional)
- RBPJ: Adams-Oliver syndrome (ORPHA:974, frequent)
- RECQL4: Baller-Gerold syndrome (OMIM:218600); Rothmund-Thomson syndrome type 2 (OMIM:268400)
- REL: 2p15p16.1 microdeletion syndrome (ORPHA:261349, frequent)
- RERE: 1p36 deletion syndrome (ORPHA:1606, frequent); RERE-related neurodevelopmental syndrome (ORPHA:494344, occasional); neurodevelopmental disorder with or without anomalies of the brain, eye, or heart (OMIM:616975, 1/10)
- RET: Haddad syndrome (ORPHA:99803, very frequent)
- REV3L: Moebius syndrome (ORPHA:570, very frequent)
- RFC2: Williams syndrome (ORPHA:904, frequent)
- RFC4: Morimoto-Ryu-Malicdan neuromuscular syndrome (OMIM:621010, 1/1)
- RFWD3 (ring finger and WD repeat domain 3): Fanconi anemia (ORPHA:84, occasional)
- RHOA: ectodermal dysplasia with facial dysmorphism and acral, ocular, and brain anomalies (OMIM:618727, 2/7)
- RHOBTB2: Early infantile developmental and epileptic encephalopathy (ORPHA:1934, very rare)
- RIC1: Catifa syndrome (OMIM:618761, 5/8)
- RIT1: Noonan syndrome (ORPHA:648, frequent)
- RMRP: Cartilage-hair hypoplasia (ORPHA:175, very frequent)
- RNF113A: Trichothiodystrophy (ORPHA:33364, occasional)
- RNF135: Overgrowth-macrocephaly-facial dysmorphism syndrome (ORPHA:137634, occasional)
- RNF2: Luo-Schoch-Yamamoto syndrome (OMIM:619460, 2/2)
- RNU2-2: developmental and epileptic encephalopathy 119 (OMIM:621304, 1/8)
- RNU4-2: neurodevelopmental disorder with hypotonia, brain anomalies, distinctive facies, and absent language (OMIM:620851, 32/56)
- RNU5B-1 (RNA, U5B small nuclear 1): neurodevelopmental disorder with seizures and joint laxity (OMIM:621302, 5/12)
- RNU6ATAC (RNA, U6atac small nuclear): Mendez-Johnson immunoneurologic syndrome (OMIM:621585, 1/1)
- ROBO1: neurooculorenal syndrome (OMIM:620305, 4/7); pituitary hormone deficiency, combined or isolated, 8 (OMIM:620303, 3/5)
- ROBO3: Horizontal gaze palsy with progressive scoliosis (ORPHA:2744, frequent)
- ROR2: Autosomal recessive Robinow syndrome (ORPHA:1507, occasional); autosomal recessive Robinow syndrome (OMIM:268310, 4/21)
- RORA: intellectual developmental disorder with or without epilepsy or cerebellar ataxia (OMIM:618060, 6/13)
- RPGRIP1: Leber congenital amaurosis 6 (OMIM:613826, 4/5)
- RPGRIP1L: Joubert syndrome with renal defect (ORPHA:220497, occasional); Joubert syndrome with hepatic defect (ORPHA:1454, occasional); COACH Syndrome 3 (OMIM:619113, 1/2)
- RPL11: Diamond-Blackfan anemia (ORPHA:124, very rare)
- RPL15: Diamond-Blackfan anemia (ORPHA:124, very rare)
- RPL18: Diamond-Blackfan anemia (ORPHA:124, very rare)
- RPL26: Diamond-Blackfan anemia (ORPHA:124, very rare)
- RPL27: Diamond-Blackfan anemia (ORPHA:124, very rare)
- RPL31: Diamond-Blackfan anemia (ORPHA:124, very rare)
- RPL35: Diamond-Blackfan anemia (ORPHA:124, very rare)
- RPL35A: Diamond-Blackfan anemia (ORPHA:124, very rare)
- RPL5: Diamond-Blackfan anemia (ORPHA:124, very rare)
- RPL8: Diamond-Blackfan anemia (ORPHA:124, very rare)
- RPL9: Diamond-Blackfan anemia (ORPHA:124, very rare)
- RPS10: Diamond-Blackfan anemia (ORPHA:124, very rare)
- RPS15A: Diamond-Blackfan anemia (ORPHA:124, very rare)
- RPS17: Diamond-Blackfan anemia (ORPHA:124, very rare)
- RPS19: Diamond-Blackfan anemia (ORPHA:124, very rare); Diamond-Blackfan anemia 1 (OMIM:105650)
- RPS20: Diamond-Blackfan anemia (ORPHA:124, very rare)
- RPS24: Diamond-Blackfan anemia (ORPHA:124, very rare)
- RPS26: Diamond-Blackfan anemia (ORPHA:124, very rare)
- RPS27: Diamond-Blackfan anemia (ORPHA:124, very rare)
- RPS28: Diamond-Blackfan anemia (ORPHA:124, very rare)
- RPS29: Diamond-Blackfan anemia (ORPHA:124, very rare)
- RPS6KA3 (ribosomal protein S6 kinase A3): Coffin-Lowry syndrome (ORPHA:192, occasional)
- RPS6KC1: neurodevelopmental disorder with spasticity, thin corpus callosum, and decreased brain white matter (OMIM:621460, 4/4)
- RPS7: Diamond-Blackfan anemia (ORPHA:124, very rare)
- RRAS: Noonan syndrome (ORPHA:648, frequent)
- RRAS2: noonan syndrome 12 (OMIM:618624, 3/9); Noonan syndrome (ORPHA:648, frequent)
- RREB1: 22q11.2 deletion syndrome (ORPHA:567, occasional)
- RS1: X-linked retinoschisis (ORPHA:792, occasional)
- RSPRY1: Progressive spondyloepimetaphyseal dysplasia-short stature-short fourth metatarsals-intellectual disability syndrome (ORPHA:457395, occasional); progressive spondyloepimetaphyseal dysplasia-short stature-short fourth metatarsals-intellectual disability syndrome (OMIM:616723)
- SAG (S-antigen visual arrestin): Oguchi disease (ORPHA:75382, very rare)
- SALL1: Townes-Brocks syndrome (ORPHA:857, occasional)
- SALL4: IVIC syndrome (OMIM:147750, 2/26); IVIC syndrome (ORPHA:2307, very frequent); Duane retraction syndrome (ORPHA:233, very frequent); 2 more
